# abnormal ischium morphology

Organism: Mus musculus (genes given as human orthologs)
Source: Harmonizome dataset MPO Gene-Phenotype Associations
Set type: phenotype
Association: gene-phenotype associations from phenotyping studies of knockout mice
Measurement: association by various assays depending on phenotype

any structural anomaly of the lowest of the three major bones that constitute each half of the pelvis, distinct at birth but later becoming fused with the ilium and pubis (Mammalian Phenotype Ontology, MP_0004507)

Genes (9):
- RUNX2 (RUNX family transcription factor 2)
- CREB3L1 (cAMP responsive element binding protein 3 like 1)
- SOX9 (SRY-box transcription factor 9)
- COMP (cartilage oligomeric matrix protein)
- PITX1 (paired like homeodomain 1)
- EYA1 (EYA transcriptional coactivator and phosphatase 1)
- COL1A1 (collagen type I alpha 1 chain)
- SMPD3 (sphingomyelin phosphodiesterase 3)
- FGFR2 (fibroblast growth factor receptor 2)

Link: http://www.informatics.jax.org/searches/Phat.cgi?id=MP:0004507
